Organism: Mus musculus
Source: miEAA, NPInter mature

microRNAs (6):
mmu-miR-138-5p, mmu-miR-3064-5p, mmu-miR-33-5p, mmu-miR-450a-5p, mmu-miR-5624-3p, mmu-miR-6540-5p

microRNA set: NONMMUG011000
